Gene set: Hereditary cerebral hemorrhage with amyloidosis
Species: Homo sapiens
Database: Enrichr library Rare Diseases AutoRIF Gene Lists
Set type: genes associated with a disease
Resource: https://amp.pharm.mssm.edu/geneshot/

Genes (81):
PTK2, C3, BAX, NSF, FOXC1, NOTCH3, CST3, MBP, ITM2B, TTR, TYR, MAL, PMF1, COIL, MARCO, PPL, APP, CHI3L1, CA4, EGR1, APOA1, TGFBR2, THY1, RHO, CD4,
PSEN1, LRP1, PRNP, IGFBP3, TG, TOMM40, CTSD, AQP4, HSPB2, KY, ACE, AQP1, COL4A1, CASP3, GPI, XG, CLU, TGFB1, CD68, TREX1, CASP8, TNF, RIDA, HSPB8, MAPT,
MOK, PGC, MYOCD, FAP, LDLR, LIF, MTHFR, ABCA1, PSEN2, BACE1, IDE, FGG, IVD, PTGS2, TRPM2, CRP, TTPA, PAM, APOE, FURIN, EPO, GFAP, COL4A2, CEL, CD36,
GSS, LOX, AIF1, TGFB2, SMAD2, POLE
